Relations of Homo sapiens GPR182 in curated interaction databases, through Pathway Commons

GPR182 interacts with AAR2 (BioGRID) [PMID 33961781]; ABCA2 (BioGRID) [PMID 33961781]; ABCB6 (BioGRID) [PMID 33961781]; ABCB8 (BioGRID) [PMID 33961781]; ABCD1 (BioGRID) [PMID 33961781]; ABCD3 (BioGRID) [PMID 33961781]; ABHD12 (IntAct/BioGRID) [PMID 28298427, 33961781]; ABHD17B (BioGRID) [PMID 33961781]; ABHD17C (BioGRID) [PMID 33961781]; ABHD18 (BioGRID) [PMID 33961781]; ABHD3 (BioGRID) [PMID 33961781]; ACAD10 (BioGRID) [PMID 33961781]; ACSL1 (BioGRID) [PMID 33961781]; ACSL4 (BioGRID) [PMID 33961781]; ACY1 (BioGRID) [PMID 33961781]; ADCK1 (BioGRID) [PMID 33961781]; ADCK2 (BioGRID) [PMID 33961781]; ADGRG1 (BioGRID) [PMID 33961781]; ADPGK (BioGRID) [PMID 33961781]; AGPAT2 (BioGRID) [PMID 33961781]; AGPAT5 (BioGRID) [PMID 33961781]; AHCTF1 (BioGRID) [PMID 33961781]; ALDH3B1 (BioGRID) [PMID 33961781]; AMFR (BioGRID) [PMID 33961781]; ANKRD28 (BioGRID) [PMID 33961781].
GPR182 interacts with AP5Z1 (BioGRID) [PMID 33961781]; ARFGEF1 (BioGRID) [PMID 33961781]; ARFGEF2 (BioGRID) [PMID 33961781]; ARFGEF3 (BioGRID) [PMID 33961781]; ARRB2 (BioGRID) [PMID 33961781]; ATAD1 (BioGRID) [PMID 33961781]; ATL2 (BioGRID) [PMID 33961781]; ATL3 (BioGRID) [PMID 33961781]; ATM (BioGRID) [PMID 33961781]; ATP12A (BioGRID) [PMID 33961781]; ATP13A3 (BioGRID) [PMID 33961781]; ATP1A3 (BioGRID) [PMID 33961781]; ATP2A3 (BioGRID) [PMID 33961781]; ATP2B1 (BioGRID) [PMID 33961781]; ATP2B2 (BioGRID) [PMID 33961781]; ATP2C1 (BioGRID) [PMID 33961781]; ATP6V1H (BioGRID) [PMID 33961781]; ATR (BioGRID) [PMID 33961781]; AUP1 (BioGRID) [PMID 33961781]; B3GAT3 (BioGRID) [PMID 33961781]; BRAT1 (BioGRID) [PMID 33961781]; BRI3BP (BioGRID) [PMID 33961781]; BTAF1 (BioGRID) [PMID 33961781]; C2CD2 (BioGRID) [PMID 33961781]; CAND1 (BioGRID) [PMID 33961781].
GPR182 interacts with CAND2 (BioGRID) [PMID 33961781]; CANT1 (BioGRID) [PMID 33961781]; CCDC138 (BioGRID) [PMID 33961781]; CCDC47 (BioGRID) [PMID 33961781]; CDC45 (BioGRID) [PMID 33961781]; CDC6 (BioGRID) [PMID 33961781]; CDS1 (BioGRID) [PMID 33961781]; CDS2 (BioGRID) [PMID 33961781]; CERS5 (BioGRID) [PMID 33961781]; CHCHD6 (BioGRID) [PMID 33961781]; CHEK2 (BioGRID) [PMID 33961781]; CHPT1 (BioGRID) [PMID 33961781]; CIP2A (BioGRID) [PMID 33961781]; CLMN (BioGRID) [PMID 33961781]; CLN6 (BioGRID) [PMID 33961781]; CLPTM1L (BioGRID) [PMID 33961781]; CMTM6 (BioGRID) [PMID 33961781]; COG1 (BioGRID) [PMID 33961781]; COG2 (BioGRID) [PMID 33961781]; COG3 (BioGRID) [PMID 33961781]; COG4 (BioGRID) [PMID 33961781]; COG5 (BioGRID) [PMID 33961781]; COQ6 (BioGRID) [PMID 33961781]; COQ8B (BioGRID) [PMID 33961781]; COX15 (BioGRID) [PMID 33961781].
GPR182 interacts with CPT1A (BioGRID) [PMID 33961781]; CSE1L (BioGRID) [PMID 33961781]; CTPS2 (BioGRID) [PMID 33961781]; CUX1 (BioGRID) [PMID 33961781]; CYFIP2 (BioGRID) [PMID 33961781]; CYP24A1 (BioGRID) [PMID 33961781]; CYP2S1 (BioGRID) [PMID 33961781]; DCK (BioGRID) [PMID 33961781]; DDX19B (BioGRID) [PMID 33961781]; DERL2 (BioGRID) [PMID 33961781]; DGAT1 (BioGRID) [PMID 33961781]; DGLUCY (BioGRID) [PMID 33961781]; DHCR24 (BioGRID) [PMID 33961781]; DHRS7B (BioGRID) [PMID 33961781]; DIPK2A (BioGRID) [PMID 33961781]; DNAAF5 (BioGRID) [PMID 33961781]; DNAJB12 (BioGRID) [PMID 33961781]; DNM3 (BioGRID) [PMID 33961781]; DOCK5 (BioGRID) [PMID 33961781]; DOP1B (BioGRID) [PMID 33961781]; DYM (BioGRID) [PMID 33961781]; EARS2 (BioGRID) [PMID 33961781]; ECHDC1 (BioGRID) [PMID 33961781]; ECPAS (BioGRID) [PMID 33961781]; EDEM3 (BioGRID) [PMID 33961781].
GPR182 interacts with EIF2B4 (BioGRID) [PMID 33961781]; ELOVL4 (BioGRID) [PMID 33961781]; ELOVL5 (BioGRID) [PMID 33961781]; EMC7 (BioGRID) [PMID 33961781]; ENTPD4 (BioGRID) [PMID 33961781]; EPHX4 (BioGRID) [PMID 33961781]; ERAP1 (BioGRID) [PMID 33961781]; ERGIC2 (BioGRID) [PMID 33961781]; ERGIC3 (BioGRID) [PMID 33961781]; ERMP1 (BioGRID) [PMID 33961781]; ESYT2 (BioGRID) [PMID 33961781]; ETV3 (BioGRID) [PMID 33961781]; EXOC1 (BioGRID) [PMID 33961781]; EXOC2 (BioGRID) [PMID 33961781]; EXOC3 (BioGRID) [PMID 33961781]; EXOC4 (BioGRID) [PMID 33961781]; EXOC5 (BioGRID) [PMID 33961781]; EXOC6 (BioGRID) [PMID 33961781]; EXOC7 (BioGRID) [PMID 33961781]; EXOG (BioGRID) [PMID 33961781]; EXTL3 (BioGRID) [PMID 33961781]; F2RL1 (BioGRID) [PMID 33961781]; FAAH (BioGRID) [PMID 33961781]; FADS1 (BioGRID) [PMID 33961781]; FADS3 (BioGRID) [PMID 33961781].
GPR182 interacts with FAM210A (BioGRID) [PMID 33961781]; FANCA (BioGRID) [PMID 33961781]; FANCD2 (BioGRID) [PMID 33961781]; FANCG (BioGRID) [PMID 33961781]; FANCI (BioGRID) [PMID 33961781]; FAS (BioGRID) [PMID 33961781]; FASTKD1 (BioGRID) [PMID 33961781]; FASTKD3 (BioGRID) [PMID 33961781]; FASTKD5 (BioGRID) [PMID 33961781]; FCSK (BioGRID) [PMID 33961781]; FDFT1 (BioGRID) [PMID 33961781]; FIRRM (BioGRID) [PMID 33961781]; FOCAD (BioGRID) [PMID 33961781]; FPGS (BioGRID) [PMID 33961781]; GBF1 (BioGRID) [PMID 33961781]; GCN1 (BioGRID) [PMID 33961781]; GET1 (BioGRID) [PMID 33961781]; GGCX (BioGRID) [PMID 33961781]; GHDC (BioGRID) [PMID 33961781]; GJA1 (BioGRID) [PMID 33961781]; GLE1 (BioGRID) [PMID 33961781]; GLT8D1 (BioGRID) [PMID 33961781]; GNL3L (BioGRID) [PMID 33961781]; GNPAT (BioGRID) [PMID 33961781]; GOLM1 (BioGRID) [PMID 33961781].
GPR182 interacts with GOSR1 (IntAct/BioGRID) [PMID 28298427]; GPAA1 (BioGRID) [PMID 33961781]; GPAT2 (BioGRID) [PMID 33961781]; GPAT3 (BioGRID) [PMID 33961781]; GPAT4 (BioGRID) [PMID 33961781]; GPR107 (BioGRID) [PMID 33961781]; GPR89A (BioGRID) [PMID 33961781]; GPR89B (BioGRID) [PMID 33961781]; GPRC5C (BioGRID) [PMID 33961781]; GTF2H4 (BioGRID) [PMID 33961781]; HACD2 (BioGRID) [PMID 33961781]; HBA1 (BioGRID) [PMID 33961781]; HBA2 (BioGRID) [PMID 33961781]; HEATR1 (BioGRID) [PMID 33961781]; HEATR6 (BioGRID) [PMID 33961781]; HELLS (BioGRID) [PMID 33961781]; HIP1R (BioGRID) [PMID 33961781]; HLA-C (IntAct/BioGRID) [PMID 28298427]; HS2ST1 (BioGRID) [PMID 33961781]; HSD17B11 (BioGRID) [PMID 33961781]; HTT (BioGRID) [PMID 33961781]; ICMT (BioGRID) [PMID 33961781]; IFITM3 (BioGRID) [PMID 33961781]; INTS1 (BioGRID) [PMID 33961781]; INTS12 (BioGRID) [PMID 33961781].
GPR182 interacts with INTS5 (BioGRID) [PMID 33961781]; INTS8 (BioGRID) [PMID 33961781]; IPO11 (BioGRID) [PMID 33961781]; IPO13 (BioGRID) [PMID 33961781]; IPO8 (BioGRID) [PMID 33961781]; ITGA5 (IntAct/BioGRID) [PMID 28298427]; JAK1 (BioGRID) [PMID 33961781]; JPH1 (BioGRID) [PMID 33961781]; KCNN4 (BioGRID) [PMID 33961781]; KDELR3 (BioGRID) [PMID 33961781]; KIAA2013 (BioGRID) [PMID 33961781]; KIDINS220 (BioGRID) [PMID 33961781]; KNTC1 (BioGRID) [PMID 33961781]; L2HGDH (BioGRID) [PMID 33961781]; LARS2 (BioGRID) [PMID 33961781]; LIMK2 (BioGRID) [PMID 33961781]; LIPE (BioGRID) [PMID 33961781]; LMBRD2 (BioGRID) [PMID 33961781]; LPCAT1 (BioGRID) [PMID 33961781]; LPCAT2 (BioGRID) [PMID 33961781]; LPCAT3 (BioGRID) [PMID 33961781]; LPCAT4 (BioGRID) [PMID 33961781]; LPGAT1 (BioGRID) [PMID 33961781]; LRP10 (BioGRID) [PMID 33961781]; LRRC8E (BioGRID) [PMID 33961781].
GPR182 interacts with LTN1 (BioGRID) [PMID 33961781]; MACO1 (BioGRID) [PMID 33961781]; MAN1B1 (BioGRID) [PMID 33961781]; MAOB (BioGRID) [PMID 33961781]; MAP2K7 (BioGRID) [PMID 33961781]; MARS2 (BioGRID) [PMID 33961781]; MCRS1 (BioGRID) [PMID 33961781]; MCU (BioGRID) [PMID 33961781]; MDN1 (BioGRID) [PMID 33961781]; MED23 (BioGRID) [PMID 33961781]; METTL13 (BioGRID) [PMID 33961781]; METTL15 (BioGRID) [PMID 33961781]; MICU2 (BioGRID) [PMID 33961781]; MLST8 (BioGRID) [PMID 33961781]; MMS19 (BioGRID) [PMID 33961781]; MMS22L (BioGRID) [PMID 33961781]; MON2 (BioGRID) [PMID 33961781]; MPG (IntAct/BioGRID) [PMID 28298427]; MROH1 (BioGRID) [PMID 33961781]; MSMO1 (BioGRID) [PMID 33961781]; MTOR (BioGRID) [PMID 33961781]; MTPAP (BioGRID) [PMID 33961781]; MTX1 (BioGRID) [PMID 33961781]; MYO19 (BioGRID) [PMID 33961781]; MYO9B (BioGRID) [PMID 33961781].
GPR182 interacts with MZT2B (BioGRID) [PMID 33961781]; NARS2 (BioGRID) [PMID 33961781]; NAV1 (BioGRID) [PMID 33961781]; NBEAL2 (BioGRID) [PMID 33961781]; NCAPD2 (BioGRID) [PMID 33961781]; NCAPD3 (BioGRID) [PMID 33961781]; NCAPG2 (BioGRID) [PMID 33961781]; NCKAP1 (BioGRID) [PMID 33961781]; NCLN (BioGRID) [PMID 33961781]; NDUFA9 (BioGRID) [PMID 33961781]; NDUFAF4 (BioGRID) [PMID 33961781]; NEK6 (BioGRID) [PMID 33961781]; NFXL1 (BioGRID) [PMID 33961781]; NLRX1 (BioGRID) [PMID 33961781]; NOCT (BioGRID) [PMID 33961781]; NOM1 (BioGRID) [PMID 33961781]; NOMO1 (BioGRID) [PMID 33961781]; NR2F1 (BioGRID) [PMID 33961781]; NR2F2 (BioGRID) [PMID 33961781]; NSUN3 (BioGRID) [PMID 33961781]; NTSR1 (BioGRID) [PMID 33961781]; NUP205 (BioGRID) [PMID 33961781]; OGFR (IntAct/BioGRID) [PMID 28298427]; ORC3 (BioGRID) [PMID 33961781]; OXA1L (BioGRID) [PMID 33961781].
GPR182 interacts with PAQR3 (BioGRID) [PMID 33961781]; PARL (BioGRID) [PMID 33961781]; PDCD2 (BioGRID) [PMID 33961781]; PDS5A (BioGRID) [PMID 33961781]; PDS5B (BioGRID) [PMID 33961781]; PDXDC1 (BioGRID) [PMID 33961781]; PEX3 (BioGRID) [PMID 33961781]; PGRMC2 (BioGRID) [PMID 33961781]; PI4K2B (BioGRID) [PMID 33961781]; PI4KA (BioGRID) [PMID 33961781]; PIGG (BioGRID) [PMID 33961781]; PIGO (BioGRID) [PMID 33961781]; PIK3C2A (BioGRID) [PMID 33961781]; PIK3R4 (BioGRID) [PMID 33961781]; PISD (BioGRID) [PMID 33961781]; PLD2 (BioGRID) [PMID 33961781]; PLEKHG4 (BioGRID) [PMID 33961781]; PLPP6 (BioGRID) [PMID 33961781]; PLPPR3 (IntAct/BioGRID) [PMID 28298427]; POLD3 (BioGRID) [PMID 33961781]; POLG (BioGRID) [PMID 33961781]; POMGNT1 (BioGRID) [PMID 33961781]; POP4 (BioGRID) [PMID 33961781]; PPOX (BioGRID) [PMID 33961781]; PPP6R1 (BioGRID) [PMID 33961781].
GPR182 interacts with PRAME (BioGRID) [PMID 33961781]; PRKDC (BioGRID) [PMID 33961781]; PRORP (BioGRID) [PMID 33961781]; PRSS8 (BioGRID) [PMID 33961781]; PTDSS2 (BioGRID) [PMID 33961781]; QSOX2 (BioGRID) [PMID 33961781]; RAB29 (BioGRID) [PMID 33961781]; RAB3B (BioGRID) [PMID 33961781]; RARS2 (BioGRID) [PMID 33961781]; RELCH (BioGRID) [PMID 33961781]; RER1 (BioGRID) [PMID 33961781]; RETSAT (BioGRID) [PMID 33961781]; RFC3 (BioGRID) [PMID 33961781]; RFT1 (BioGRID) [PMID 33961781]; RHBDF2 (BioGRID) [PMID 33961781]; RHEB (BioGRID) [PMID 33961781]; RHOBTB3 (BioGRID) [PMID 33961781]; RHOT1 (BioGRID) [PMID 33961781]; RIF1 (BioGRID) [PMID 33961781]; RNF213 (BioGRID) [PMID 33961781]; RPAP1 (BioGRID) [PMID 33961781]; RPN2 (BioGRID) [PMID 33961781]; RUSF1 (BioGRID) [PMID 33961781]; SACM1L (BioGRID) [PMID 33961781]; SAYSD1 (BioGRID) [PMID 33961781].
GPR182 interacts with SC5D (BioGRID) [PMID 33961781]; SCAMP2 (BioGRID) [PMID 33961781]; SCAMP3 (BioGRID) [PMID 33961781]; SCD (BioGRID) [PMID 33961781]; SCD5 (BioGRID) [PMID 33961781]; SEC14L1 (BioGRID) [PMID 33961781]; SEC61A2 (BioGRID) [PMID 33961781]; SEC62 (BioGRID) [PMID 33961781]; SEL1L3 (BioGRID) [PMID 33961781]; SFXN2 (BioGRID) [PMID 33961781]; SFXN3 (BioGRID) [PMID 33961781]; SFXN4 (BioGRID) [PMID 33961781]; SFXN5 (BioGRID) [PMID 33961781]; SGPL1 (BioGRID) [PMID 33961781]; SGPP1 (BioGRID) [PMID 33961781]; SIGMAR1 (BioGRID) [PMID 33961781]; SIMC1 (BioGRID) [PMID 33961781]; SKIC2 (BioGRID) [PMID 33961781]; SKIC3 (BioGRID) [PMID 33961781]; SLC12A8 (BioGRID) [PMID 33961781]; SLC25A16 (BioGRID) [PMID 33961781]; SLC25A17 (BioGRID) [PMID 33961781]; SLC25A19 (BioGRID) [PMID 33961781]; SLC25A23 (BioGRID) [PMID 33961781]; SLC25A25 (BioGRID) [PMID 33961781].
GPR182 interacts with SLC25A28 (BioGRID) [PMID 33961781]; SLC25A29 (BioGRID) [PMID 33961781]; SLC25A4 (BioGRID) [PMID 33961781]; SLC25A40 (BioGRID) [PMID 33961781]; SLC25A6 (BioGRID) [PMID 33961781]; SLC27A1 (BioGRID) [PMID 33961781]; SLC27A2 (BioGRID) [PMID 33961781]; SLC27A3 (BioGRID) [PMID 33961781]; SLC27A4 (BioGRID) [PMID 33961781]; SLC30A6 (BioGRID) [PMID 33961781]; SLC33A1 (BioGRID) [PMID 33961781]; SLC35B2 (BioGRID) [PMID 33961781]; SLC35E1 (BioGRID) [PMID 33961781]; SLC35F2 (BioGRID) [PMID 33961781]; SLC39A10 (BioGRID) [PMID 33961781]; SLC39A6 (BioGRID) [PMID 33961781]; SLC4A2 (BioGRID) [PMID 33961781]; SLC5A3 (BioGRID) [PMID 33961781]; SLC7A1 (BioGRID) [PMID 33961781]; SLC7A2 (BioGRID) [PMID 33961781]; SLC7A6 (BioGRID) [PMID 33961781]; SMPD4 (BioGRID) [PMID 33961781]; SNX14 (BioGRID) [PMID 33961781]; SOAT1 (BioGRID) [PMID 33961781]; SPG11 (BioGRID) [PMID 33961781].
GPR182 interacts with SPG7 (BioGRID) [PMID 33961781]; SPNS1 (BioGRID) [PMID 33961781]; SPPL3 (BioGRID) [PMID 33961781]; SREBF2 (BioGRID) [PMID 33961781]; SRPRA (BioGRID) [PMID 33961781]; ST3GAL2 (BioGRID) [PMID 33961781]; STT3B (BioGRID) [PMID 33961781]; SUN1 (BioGRID) [PMID 33961781]; SURF1 (BioGRID) [PMID 33961781]; SURF4 (BioGRID) [PMID 33961781]; SYMPK (BioGRID) [PMID 33961781]; SYNGR2 (BioGRID) [PMID 33961781]; SYNJ2BP (BioGRID) [PMID 33961781]; TAFAZZIN (BioGRID) [PMID 33961781]; TAP1 (BioGRID) [PMID 33961781]; TAP2 (BioGRID) [PMID 33961781]; TARBP1 (BioGRID) [PMID 33961781]; TARS2 (BioGRID) [PMID 33961781]; TBCD (BioGRID) [PMID 33961781]; TBRG4 (BioGRID) [PMID 33961781]; TCAF1 (BioGRID) [PMID 33961781]; TEDC1 (BioGRID) [PMID 33961781]; TELO2 (BioGRID) [PMID 33961781]; TFB2M (BioGRID) [PMID 33961781]; THADA (BioGRID) [PMID 33961781].
GPR182 interacts with THEM6 (BioGRID) [PMID 33961781]; TIMELESS (BioGRID) [PMID 33961781]; TIMMDC1 (BioGRID) [PMID 33961781]; TLCD4 (BioGRID) [PMID 33961781]; TM9SF1 (BioGRID) [PMID 33961781]; TM9SF4 (BioGRID) [PMID 33961781]; TMC6 (BioGRID) [PMID 33961781]; TMCO1 (BioGRID) [PMID 33961781]; TMED5 (BioGRID) [PMID 33961781]; TMEM101 (IntAct/BioGRID) [PMID 28298427]; TMEM11 (BioGRID) [PMID 33961781]; TMEM126A (BioGRID) [PMID 33961781]; TMEM126B (BioGRID) [PMID 33961781]; TMEM161A (BioGRID) [PMID 33961781]; TMEM161B (BioGRID) [PMID 33961781]; TMEM164 (BioGRID) [PMID 33961781]; TMEM165 (BioGRID) [PMID 33961781]; TMEM177 (BioGRID) [PMID 33961781]; TMEM183A (BioGRID) [PMID 33961781]; TMEM184B (BioGRID) [PMID 33961781]; TMEM201 (BioGRID) [PMID 33961781]; TMEM209 (BioGRID) [PMID 33961781]; TMEM259 (BioGRID) [PMID 33961781]; TMEM30A (IntAct/BioGRID) [PMID 28298427]; TMEM39B (BioGRID) [PMID 33961781].
GPR182 interacts with TMEM87A (BioGRID) [PMID 33961781]; TMUB2 (IntAct/BioGRID) [PMID 28298427]; TNFAIP2 (BioGRID) [PMID 33961781]; TNPO3 (BioGRID) [PMID 33961781]; TONSL (BioGRID) [PMID 33961781]; TRIP13 (BioGRID) [PMID 33961781]; TSC2 (BioGRID) [PMID 33961781]; TSPO (BioGRID) [PMID 33961781]; TTC27 (BioGRID) [PMID 33961781]; TTI1 (BioGRID) [PMID 33961781]; TTI2 (BioGRID) [PMID 33961781]; TTK (BioGRID) [PMID 33961781]; TUBA1A (BioGRID) [PMID 33961781]; TUBA3C (BioGRID) [PMID 33961781]; TUBE1 (BioGRID) [PMID 33961781]; TUBGCP2 (BioGRID) [PMID 33961781]; TUBGCP3 (BioGRID) [PMID 33961781]; TUBGCP4 (BioGRID) [PMID 33961781]; TUBGCP5 (BioGRID) [PMID 33961781]; TVP23C (BioGRID) [PMID 33961781]; TYW1 (BioGRID) [PMID 33961781]; UBAC2 (BioGRID) [PMID 33961781]; UBE2J1 (BioGRID) [PMID 33961781]; UBE3B (BioGRID) [PMID 33961781]; UBE3C (BioGRID) [PMID 33961781].
GPR182 interacts with UBXN8 (BioGRID) [PMID 33961781]; UFL1 (BioGRID) [PMID 33961781]; UNC93B1 (BioGRID) [PMID 33961781]; URB1 (BioGRID) [PMID 33961781]; URB2 (BioGRID) [PMID 33961781]; USP24 (BioGRID) [PMID 33961781]; UTP20 (BioGRID) [PMID 33961781]; UXS1 (BioGRID) [PMID 33961781]; VARS2 (BioGRID) [PMID 33961781]; VPS50 (BioGRID) [PMID 33961781]; VPS51 (BioGRID) [PMID 33961781]; VPS52 (BioGRID) [PMID 33961781]; VPS53 (BioGRID) [PMID 33961781]; VRK2 (BioGRID) [PMID 33961781]; WASHC4 (BioGRID) [PMID 33961781]; WASHC5 (BioGRID) [PMID 33961781]; WDFY3 (BioGRID) [PMID 33961781]; WFS1 (BioGRID) [PMID 33961781]; WLS (BioGRID) [PMID 33961781]; XPO1 (BioGRID) [PMID 33961781]; XPO5 (BioGRID) [PMID 33961781]; XPO6 (BioGRID) [PMID 33961781]; XPO7 (BioGRID) [PMID 33961781]; XPOT (BioGRID) [PMID 33961781]; XPR1 (BioGRID) [PMID 33961781].
GPR182 interacts with YIF1B (BioGRID) [PMID 33961781]; YIPF3 (BioGRID) [PMID 33961781]; YIPF5 (BioGRID) [PMID 33961781]; ZDHHC17 (BioGRID) [PMID 33961781]; ZW10 (BioGRID) [PMID 33961781]; ZWILCH (BioGRID) [PMID 33961781].